Organism: Homo sapiens
Source: Enrichr library CCLE Proteomics 2020
Set type: proteins with high abundance in a cell line or tissue by mass spectrometry
Resource: https://portals.broadinstitute.org/ccle

Genes (762):
A2M, AADAT, AAR2, ABCA13, ABCB6, ABHD2, ABI2, ABI3BP, ACP5, ACVR1, ADAM19, ADIPOR1, AKAP12, AKAP9, AKT3, ALDH1A3, ALDH7A1, ALG6, AMMECR1, AMZ2, ANAPC11, ANKH, ANKIB1, ANKRD18B, ANKRD52,
ANKS3, ANLN, AP4B1, APBB1, APLP1, APOBEC3A, APOBEC3B, APOBEC3D, APOD, APP, APPL2, AQP1, ARAP3, ARF3, ARF4, ARF5, ARFGAP3, ARHGAP1, ARHGDIA, ARHGEF10, ARHGEF11, ARHGEF26, ARMC7, ARPIN, ARRDC3,
ARSL, ARX, ASAP2, ASB1, ASB3, ASB6, ATG101, ATG4A, ATG4D, ATP6V0C, ATP6V1A, ATP9A, ATRAID, AXL, BACE1, BACE2, BBS4, BCAR3, BECN1, BFAR, BICD1, BLVRA, BTBD9, C16orf86, C1orf21,
C2orf76, C5orf15, C7orf25, CA5B, CADM4, CAMK4, CAMSAP2, CAPS, CASKIN2, CAVIN3, CBR3, CBX6, CBY1, CC2D1B, CCDC14, CCDC15, CCDC180, CCDC92, CCDC9B, CCN3, CCNE2, CCPG1, CD109, CD180, CD63,
CD83, CDC25B, CDC42SE1, CDH19, CDH2, CDH24, CDK16, CDK5, CEMIP2, CENPM, CENPS, CEP131, CERT1, CHKA, CHL1, CHM, CHN1, CHST10, CHST14, CIT, CLASP1, CNIH4, CNP, CNTLN, COL11A1,
COL13A1, COL15A1, COL16A1, COL19A1, COL5A3, COL8A1, COL9A3, CORO1B, COTL1, CREB3L2, CROT, CRTAC1, CRY1, CSDE1, CSPG4, CSRP2, CTNNAL1, CTSE, CTSF, CTSK, CTSO, CUBN, CUEDC1, CXCL1, CYB5D2,
CYB5R2, CYP2U1, CYP51A1, CYTH3, DAB1, DAG1, DAPK2, DCAF12, DCDC1, DCHS1, DDB2, DDIT4, DDX3X, DDX59, DENND6A, DEPDC7, DHX30, DIP2C, DIRAS2, DKK3, DLX6, DMKN, DMXL1, DNA2, DNAH1,
DNAJC6, DOCK1, DOCK4, DRAP1, DSTN, DSTYK, DUSP28, DVL1, DYNLL2, DYNLT2B, E2F7, E2F8, EFCAB7, EFEMP1, EHBP1, EHD3, EIF2AK4, ELAVL2, ELK3, EMC9, EMILIN1, EML1, ENAH, EPHA3, EPX,
ERBB3, EXO1, F2R, FAAP100, FABP7, FAIM, FAM114A1, FAM120C, FAM20C, FAM219A, FANCD2, FASN, FBF1, FBLN7, FBXL17, FBXO22, FBXO44, FBXO7, FBXO9, FBXW5, FCER2, FGD4, FGF1, FGF2, FHL2,
FITM2, FKBP1B, FLOT1, FLRT3, FLT1, FLVCR1, FMNL3, FNIP1, FOXC1, FOXM1, FOXRED2, FREM2, FSIP2, FST, FXYD6, FZD6, GAS2L3, GAS7, GBA1, GEN1, GFRA1, GGT7, GINS1, GIPC1, GIPC3,
GLI2, GLYCTK, GMPPA, GMPPB, GNB5, GNG12, GOLGA4, GPAT3, GPC6, GPD2, GPM6A, GPM6B, GPN2, GPN3, GPNMB, GPR158, GPR161, GPRC5B, GRB10, GRIP1, GRP, GSN, GSTT2, GULP1, H3C15,
HAPLN1, HARS1, HDGFL3, HGFAC, HGS, HIVEP3, HJURP, HLA-DQA1, HLA-DQB2, HLA-DRA, HLA-DRB3, HMCN1, HOMER2, HOXA10, HOXB7, HOXC10, HS1BP3, HSPA12A, HSPB2, HSPB8, HUS1, IFT25, IGLL5, IGSF3, IGSF8,
IL6ST, INHBA, INPP5F, IP6K2, IPO13, IQGAP3, IRX3, ITGA3, ITGA9, ITGAV, ITGB3BP, ITIH3, ITIH4, ITIH5, ITM2C, ITPK1, IVNS1ABP, JAKMIP2, JMJD6, KATNBL1, KBTBD2, KBTBD6, KCNMA1, KCTD1, KCTD10,
KCTD13, KCTD15, KCTD21, KCTD3, KDELR3, KIAA0513, KIF15, KIF16B, KIF18B, KIF20A, KIF21A, KIF23, KIF24, KIF3A, KIF3B, KIF3C, KIF5C, KIFAP3, KLHL12, KLHL22, KMT2B, KPNA2, LAMA4, LAMB1, LAMP5,
LAPTM4A, LAPTM4B, LEPROTL1, LGALS1, LHFPL2, LILRB4, LMF2, LMNA, LOXL2, LOXL3, LRATD2, LRP12, LRP8, LRRC25, LRRC41, LRRC45, LRRC53, LTBP3, MAGEA10, MAGEA6, MALT1, MAP1LC3B2, MAP2, MAP2K6, MAP4K4,
MAPK11, MAPRE3, MBLAC1, MEA1, MEF2A, MEGF10, METTL4, MFSD11, MFSD12, MGAT5, MIA, MICAL3, MICALL1, MICALL2, MKLN1, MLH1, MMADHC, MMP16, MMP2, MNDA, MOB3C, MOB4, MOCS2, MOSPD3, MPO,
MSRA, MSRB3, MT1X, MT2A, MTAP, MTCL2, MTERF2, MTMR7, MTR, MUS81, MYH10, MYO5A, MYT1L, NAA40, NAB1, NAB2, NAGPA, NAPSA, NAV3, NCAPD3, NCAPG2, NCAPH2, NCDN, NCKAP1, NDFIP1,
NDOR1, NEK4, NF2, NFATC2, NIBAN1, NID1, NISCH, NKX2-2, NKX2-3, NLGN4X, NPLOC4, NPTX1, NQO1, NRIP1, NRP2, NT5DC2, NTM, NUDCD3, NUDT12, OBSL1, OGG1, OLFML2B, ORC6, OSBPL10, OSCP1,
OTUD7A, OTUD7B, P2RX7, PAM, PANK3, PARVA, PAX3, PCDH1, PCDH10, PCDH9, PCDHB10, PCDHB16, PCDHB5, PCDHB7, PCDHB8, PCDHGB2, PCDHGB7, PCDHGC3, PCOLCE, PCYT2, PDE1C, PDE8B, PDLIM4, PDZRN3, PER2,
PET117, PHLDA3, PHLPP1, PHLPP2, PHOSPHO1, PIGN, PIK3R3, PIP, PITPNB, PKHD1L1, PKIG, PKLR, PKM, PLA2G7, PLAUR, PLCB1, PLCL2, PLP1, PLPP2, PLXNB3, PMM1, POLR3F, PORCN, POU3F2, PPIC,
PPM1F, PPP1CA, PPP1R14C, PPP1R15A, PPP1R27, PPP1R3F, PRKACB, PRKAR1A, PRKAR1B, PRKAR2B, PRKD1, PRKD3, PRNP, PROCR, PRSS23, PRSS57, PRTFDC1, PRTN3, PRXL2C, PSMA8, PSMC2, PSMC5, PSTPIP1, PTAR1, PTGFRN,
PTPN12, PTPN23, PTPRZ1, PURA, PURB, PURG, PXMP2, PYGB, QTGAL, RAB13, RAB36, RAB7B, RACGAP1, RAD1, RAD51B, RAI14, RASAL1, RASAL2, RASSF8, RBBP9, RBM11, RBPMS, RCAN1, REM1, REX1BD,
RFLNB, RGP1, RHBDD2, RHEB, RHOC, RHOQ, RNASE1, RNASE3, RNASEH1, RNASEL, RNF14, RNF141, RNF150, RNF166, RPUSD1, RRM2, RUSC2, RYK, S100A1, S100A13, S100A3, S100A5, S100B, SAAL1, SAC3D1,
SACK1D, SAMD9L, SCARB1, SCARF2, SCHIP1, SEC14L2, SEC61A2, SECTM1, SELENON, SEMA3A, SEMA5A, SEPTIN4, SEPTIN5, SEPTIN8, SEPTIN9, SERPINA3, SERPINE2, SERPINF2, SESN1, SEZ6L, SEZ6L2, SFI1, SFT2D2, SGCE, SH3BP4,
SH3D19, SH3PXD2A, SHC4, SHCBP1, SHROOM1, SHROOM2, SHROOM4, SIPA1L2, SIRPA, SIVA1, SLC11A2, SLC12A9, SLC15A1, SLC1A1, SLC1A4, SLC23A2, SLC26A2, SLC35H1, SLC36A1, SLC37A3, SLC38A12, SLC48A1, SLC49A4, SLC5A3, SLC67A1,
SLITRK5, SMAD5, SMAGP, SMOX, SMTNL1, SMURF1, SMYD2, SNX11, SNX13, SNX17, SNX21, SNX24, SNX4, SNX7, SORBS1, SORBS2, SOX10, SOX5, SOX8, SPAG16, SPARC, SPC25, SPECC1L, SPINK5, SPIRE2,
SPOCK1, SPOPL, SPRY2, SRA1, SRGAP1, SSH1, ST3GAL4, STARD13, STIL, STK17A, SUPT7L, SUSD5, SVIP, SYDE1, SYNC, SYNJ1, SYNM, SYNPO, SYNPO2L, SYPL1, TAF6L, TANC1, TAX1BP3, TBC1D32, TBC1D8,
TBX2, TCAF1, TCAF2, TCF7, TCTN1, TEDC1, TEDC2, TEPSIN, TF, TFAP2C, TGFA, THBS1, THEM4, TIGAR, TIMP3, TK1, TKT, TM2D1, TMEM106C, TMEM115, TMEM184B, TMEM237, TMEM248, TMEM47, TNFRSF12A,
TNS3, TOM1L2, TOPAZ1, TP53BP2, TPGS1, TPM1, TRAPPC4, TRIM11, TRIM2, TRIM3, TRIM32, TRIM47, TRIM55, TRIM62, TRIM65, TRIM9, TRIOBP, TSHZ2, TSPAN13, TSPAN4, TTC3, TTPAL, TUBAL3, TUBB1, TUBB2B,
TWF1, TXLNA, TXNDC15, TYROBP, UBASH3B, UBE2Q1, UBE2S, UBE2T, UBE2W, UBE3C, UBTD1, UCK1, UFD1, UGP2, UGT8, UPP1, UROD, USP1, UVRAG, VAMP4, VANGL1, VPS52, WASL, WDR13, WDR45,
WDR45B, WWTR1, YAE1, YIF1A, YY1AP1, ZBTB41, ZFYVE28, ZNF251, ZNF566, ZNF672, ZNF827, ZSWIM8

Gene list: LN229 CENTRAL NERVOUS SYSTEM TenPx27
